Organism: Danio rerio
Source: FishEnrichr library GO Biological Process GeneRIF
Set type: genes linked to the term through PubMed papers that mention both

Genes (12):
- 192346
- ccm2l (CCM2 like scaffold protein)
- zdhhc16a (zDHHC palmitoyltransferase 16a)
- ccm2 (CCM2 scaffold protein)
- egfl6 (EGF like domain multiple 6)
- oprm1 (opioid receptor, mu 1)
- smad2 (SMAD family member 2)
- 100885852
- dre-mir-132-1 (microRNA 132-1)
- dusp6 (dual specificity phosphatase 6)
- dre-mir-212 (microRNA 212)
- dre-mir-132-2 (microRNA 132-2)

Set: regulation of MAPK cascade (GO:0043408)
